Gene list: GLS inhibition in PDAC
Species: Homo sapiens
Database: Enrichr library Enrichr Users Contributed Lists 2020
Set type: gene lists contributed by users
Resource: https://maayanlab.cloud/Enrichr

Genes (87):
ACOT1 ACOT2 ACSF2 ACSM3 AEN ALDH1L1 ALDH1L2 ALDH3A1 ALDH6A1 ANLN AURKB AVIL B2M BCAT1 BRAT1 BRD9 CCNA2 CCNB1 CCNB2 CDCA5 CDCA8 CDH13 CLU CMBL CP
CTH CTSA CTSH DHRS3 DIAPH3 ECT2 EPHA2 EPHX1 EPS8L3 FMO5 FTH1 GDA GJA1 GM2A GSN GSTM1 GSTM5 GTSE1 HMMR HSPB1 IDH1 IFRD1 INCENP KIF11 KIF22
KPNA2 LRP1 MAN2B1 MANBA MAOA MICAL1 MTHFD2 NAGA OPLAH PDCD4 PLK1 PROM1 PSPH PTMS RACGAP1 RBP1 RRM2 SAMD9L SELENBP1 SHCBP1 SLC38A2 SLC7A5 SPDL1 SPRR1A SQSTM1
STEAP1 STEAP1B SULT1C2 TACC3 TAPBP TGM2 TMOD2 TOP2A UBE2S UHRF1 VCAM1 VIL1
